Organism: Homo sapiens
Source: Harmonizome dataset HMDB Metabolites of Enzymes
Set type: metabolite
Association: protein-metabolite associations by manual literature curation
Measurement: association by literature curation

Genes (77):
- ABCB4 (ATP binding cassette subfamily B member 4)
- APOA5 (apolipoprotein A5)
- ARFGAP1 (ARF GTPase activating protein 1)
- ATP10A (ATPase phospholipid transporting 10A (putative))
- ATP10B (ATPase phospholipid transporting 10B (putative))
- ATP10D (ATPase phospholipid transporting 10D (putative))
- ATP11A (ATPase phospholipid transporting 11A)
- ATP11B (ATPase phospholipid transporting 11B (putative))
- ATP11C (ATPase phospholipid transporting 11C (ATP11C blood group))
- ATP8A1 (ATPase phospholipid transporting 8A1)
- ATP8A2 (ATPase phospholipid transporting 8A2)
- ATP8B1 (ATPase phospholipid transporting 8B1)
- ATP8B2 (ATPase phospholipid transporting 8B2)
- ATP8B3 (ATPase phospholipid transporting 8B3)
- ATP8B4 (ATPase phospholipid transporting 8B4 (putative))
- ATP9A (ATPase phospholipid transporting 9A)
- BDH1 (3-hydroxybutyrate dehydrogenase 1)
- CEPT1 (choline/ethanolamine phosphotransferase 1)
- CHKA (choline kinase alpha)
- CHPT1 (choline phosphotransferase 1)
- CLC (Charcot-Leyden crystal galectin)
- LCAT (lecithin-cholesterol acyltransferase)
- LPCAT1 (lysophosphatidylcholine acyltransferase 1)
- LPCAT2 (lysophosphatidylcholine acyltransferase 2)
- LPCAT3 (lysophosphatidylcholine acyltransferase 3)
- LRAT (lecithin retinol acyltransferase)
- LYPLA1 (lysophospholipase 1)
- LYPLA2 (lysophospholipase 2)
- MOGAT2 (monoacylglycerol O-acyltransferase 2)
- PCTP (phosphatidylcholine transfer protein)
- PCYT1A (phosphate cytidylyltransferase 1A, choline)
- PCYT1B (phosphate cytidylyltransferase 1B, choline)
- PEBP1 (phosphatidylethanolamine binding protein 1)
- PEBP4 (phosphatidylethanolamine binding protein 4)
- PEMT (phosphatidylethanolamine N-methyltransferase)
- PITPNA (phosphatidylinositol transfer protein alpha)
- PITPNB (phosphatidylinositol transfer protein beta)
- PITPNM1 (phosphatidylinositol transfer protein membrane associated 1)
- PITPNM2 (phosphatidylinositol transfer protein membrane associated 2)
- PITPNM3 (PITPNM family member 3)
- PLA2G10 (phospholipase A2 group X)
- PLA2G12A (phospholipase A2 group XIIA)
- PLA2G12B (phospholipase A2 group XIIB)
- PLA2G15 (phospholipase A2 group XV)
- PLA2G1B (phospholipase A2 group IB)
- PLA2G2A (phospholipase A2 group IIA)
- PLA2G2C (phospholipase A2 group IIC)
- PLA2G2D (phospholipase A2 group IID)
- PLA2G2E (phospholipase A2 group IIE)
- PLA2G2F (phospholipase A2 group IIF)
- PLA2G3 (phospholipase A2 group III)
- PLA2G4A (phospholipase A2 group IVA)
- PLA2G4B (phospholipase A2 group IVB)
- PLA2G4C (phospholipase A2 group IVC)
- PLA2G4D (phospholipase A2 group IVD)
- PLA2G4E (phospholipase A2 group IVE)
- PLA2G4F (phospholipase A2 group IVF)
- PLA2G5 (phospholipase A2 group V)
- PLA2G6 (phospholipase A2 group VI)
- PLB1 (phospholipase B1)
- PLCD3 (phospholipase C delta 3)
- PLD1 (phospholipase D1)
- PLD2 (phospholipase D2)
- PLD3 (phospholipase D family member 3)
- PLD4 (phospholipase D family member 4)
- PLD6 (phospholipase D family member 6)
- PLSCR1 (phospholipid scramblase 1)
- PLSCR2 (phospholipid scramblase 2)
- PLSCR3 (phospholipid scramblase 3)
- PLSCR4 (phospholipid scramblase 4)
- PLSCR5 (phospholipid scramblase family member 5)
- PLTP (phospholipid transfer protein)
- PNPLA6 (patatin like domain 6, lysophospholipase)
- PTDSS1 (phosphatidylserine synthase 1)
- SCGB1A1 (secretoglobin family 1A member 1)
- SGMS1 (sphingomyelin synthase 1)
- SGMS2 (sphingomyelin synthase 2)

Set: PC(18:1(9Z)/20:3(8Z,11Z,14Z))
Link: http://www.hmdb.ca/metabolites/HMDB08113
